# GO0008236 serine type peptidase activity

Organism: Mus musculus
Source: miEAA, miRWalk GO mature

microRNAs (14):
mmu-miR-24-3p, mmu-miR-124-3p, mmu-miR-382-5p, mmu-miR-136-5p, mmu-miR-190a-5p, mmu-miR-15a-5p, mmu-miR-181a-5p, mmu-miR-149-5p, mmu-miR-340-5p, mmu-miR-9-5p, mmu-miR-223-3p, mmu-miR-19b-3p, mmu-miR-362-5p, mmu-miR-301b-3p
